Organism: Xenopus laevis
Source: Gene Ontology annotations
Aspect: biological process
Evidence codes: IEP expression pattern

Genes annotated directly (2):
- alcam.L (activated leukocyte cell adhesion molecule L homeolog): acts upstream of or within, IEP PMID:33892293
- nt5e.L (5'-nucleotidase, ecto (CD73) L homeolog): acts upstream of or within, IEP PMID:33892293

GO term: mesenchymal stem cell differentiation
The process in which a relatively unspecialized cell acquires specialized features of a mesenchymal stem cell. A mesenchymal stem cell is a cell that retains the ability to divide and proliferate throughout life to provide progenitor cells that can differentiate into specialized mesenchymal cells.
Identifier: GO:0072497
Parent terms: is a stem cell differentiation
